GO term: centriolar subdistal appendage
Species: Rattus norvegicus
Database: Gene Ontology annotations
Description: A protein complex which assembles on the mother centriole during cilium formation, adjacent and proximal to a centriolar distal appendage. In human, it contains ODF2, CNTRL, NIN, CCDC120c and CCDC68.
Identifier: GO:0120103
Synonyms: subdistal appendage of basal body; subdistal appendage of centriole; subdistal appendage of mother centriole
Parent terms: is a intracellular protein-containing complex; part of cilium
Aspect: cellular component
Evidence codes: IEA electronic annotation; ISO sequence orthology; ISS sequence or structural similarity

Genes annotated directly (1):
- Ccdc61 (coiled-coil domain containing 61): part of, ISS; IEA; ISO

Genes annotated directly: part of, IEA; ISO (4):
- Cep128 (centrosomal protein 128)
- Cep170 (centrosomal protein 170)
- Cntrl (centriolin)
- Nin (ninein)

Genes annotated directly: part of, ISO (5):
- Dctn1 (dynactin subunit 1)
- Ccdc120 (coiled-coil domain containing 120)
- Ccdc68 (coiled-coil domain containing 68)
- Kif2a (kinesin family member 2A)
- Odf2 (outer dense fiber of sperm tails 2)
